TETRAZEPAM
Homo sapiens, DGIdb

Targets (16):
- GABRB3 (gamma-aminobutyric acid type A receptor subunit beta3): positive modulator; ChEMBL
- GABRA5 (gamma-aminobutyric acid type A receptor subunit alpha5): positive modulator; ChEMBL
- GABRG1 (gamma-aminobutyric acid type A receptor subunit gamma1): positive modulator; ChEMBL
- GABRA2 (gamma-aminobutyric acid type A receptor subunit alpha2): positive modulator; ChEMBL
- GABRB1 (gamma-aminobutyric acid type A receptor subunit beta1): positive modulator; ChEMBL
- GABRA1 (gamma-aminobutyric acid type A receptor subunit alpha1): positive modulator; ChEMBL
- GABRD (gamma-aminobutyric acid type A receptor subunit delta): positive modulator; ChEMBL
- GABRG3 (gamma-aminobutyric acid type A receptor subunit gamma3): positive modulator; ChEMBL
- GABRG2 (gamma-aminobutyric acid type A receptor subunit gamma2): positive modulator; ChEMBL
- GABRB2 (gamma-aminobutyric acid type A receptor subunit beta2): positive modulator; ChEMBL
- GABRQ (gamma-aminobutyric acid type A receptor subunit theta): positive modulator; ChEMBL
- GABRA6 (gamma-aminobutyric acid type A receptor subunit alpha6): positive modulator; ChEMBL
- GABRA4 (gamma-aminobutyric acid type A receptor subunit alpha4): positive modulator; ChEMBL
- GABRA3 (gamma-aminobutyric acid type A receptor subunit alpha3): positive modulator; ChEMBL
- GABRE (gamma-aminobutyric acid type A receptor subunit epsilon): positive modulator; ChEMBL
- GABRP (gamma-aminobutyric acid type A receptor subunit pi): positive modulator; ChEMBL
